# silicosis

Organism: Caenorhabditis elegans
Source: Alliance of Genome Resources disease annotations
Evidence codes: IEA electronic annotation

A pneumoconiosis that is an inflammation and scarring of the upper lobes of the lungs causing nodular lesions resulting from inhalation of silica, quartz or slate particles.

Associated genes (19):
- argn-1 (Arginase): marker via orthology, IEA based on Arg1 (Rno)
- arx-4 (putative actin-related protein 2/3 complex subunit 2): marker via orthology, IEA based on Arpc2 (Rno)
- cht-1 (putative endochitinase): marker via orthology, IEA based on Chia (Rno) | implicated via orthology, IEA based on CHIT1 (Hsa)
- egrh-1 (Early growth response factor homolog 1): marker via orthology, IEA based on Egr1 (Rno)
- egrh-2 (C2H2-type domain-containing protein): marker via orthology, IEA based on Egr1 (Rno)
- F25D1.3 (Interleukin-17): implicated via orthology, IEA based on IL17F (Hsa)
- hrpa-1 (Heterogeneous nuclear ribonucleoprotein A1): marker via orthology, IEA based on Hnrnpa3 (Rno)
- klp-20 (Kinesin-like protein klp-20): marker via orthology, IEA based on KIF3A (Hsa), Kif3a (Rno)
- osm-5 (Intraflagellar transport protein 88 homolog): marker via orthology, IEA based on Ift88 (Rno)
- pkc-2 (Protein kinase C;Protein kinase C-like 2): implicated via orthology, IEA based on Prkcb (Rno)
- rtel-1 (Regulator of telomere elongation helicase 1 homolog): marker via orthology, IEA based on Rtel1 (Rno)
- scav-1 (SCAVenger receptor (CD36 family) related): implicated via orthology, IEA based on Cd36 (Rno)
- scav-3 (Sensory neuron membrane protein 2): implicated via orthology, IEA based on Cd36 (Rno)
- scav-4 (SCAVenger receptor (CD36 family) related): implicated via orthology, IEA based on Cd36 (Rno)
- scav-5 (SCAVenger receptor (CD36 family) related): implicated via orthology, IEA based on Cd36 (Rno)
- scav-6 (SCAVenger receptor (CD36 family) related): implicated via orthology, IEA based on Cd36 (Rno)
- trt-1 (Telomerase reverse transcriptase): marker via orthology, IEA based on Tert (Rno)
- zmp-5 (Peptidase metallopeptidase domain-containing protein): marker via orthology, IEA based on Mmp13 (Rno)
- zmp-6 (Peptidase metallopeptidase domain-containing protein): marker via orthology, IEA based on Mmp13 (Rno)

Identifier: DOID:10325
Synonyms: pneumoconiosis due to silicates; silica pneumoconiosis; silicoses; silicotic fibrosis of lung
Parent terms: is a pneumoconiosis
